# GOBP_SEX_DIFFERENTIATION

Organism: Homo sapiens
Source: MSigDB 2026.2.Hs, GO biological process

sex differentiation

Members (165):
ACE, ADAM15, ADAM18, ADAM2, ADAM20, ADAM21, ADAM29, ADAM30, ADAM32, ADCYAP1R1, ADGRG1, AKAP8, AKR1C3, AMH, AMHR2, ANG, AR, BASP1, BMPR1B, BOK, C18orf63, CASP2, CASP3, CBL, CBX2,
CCDC182, CCND1, CDKL2, CEBPB, CENPI, CGA, CHD7, CITED2, CNOT9, CSDE1, CTNNA1, CYP17A1, CYP19A1, DCANP1, DHX37, DMRT1, DMRT2, DMRT3, DMRTA1, DMRTA2, DMRTB1, DNAAF11, EIF2B2, EIF2B4, EIF2B5,
EREG, FER, FGF8, FGF9, FLNA, FOXF2, FOXL2, FSHB, FSHR, GATA1, GATA3, GATA4, GATA6, GDF9, GFRA1, GJA1, GNAS, HNF1B, HSD17B3, HYAL3, IDH1, ING2, INHA, INHBA, INHBB,
INSR, IRF2BPL, IRX5, KIT, KITLG, LEP, LHB, LHCGR, LHFPL2, LHX1, LRP2, LSM14B, MAMLD1, MEA1, MIR455, MKKS, MMP14, MMP19, MMP2, MSH2, NASP, NCOA1, NCOA4, NEUROG1, NIPBL,
NKX3-1, NOTCH1, NPPC, NPR2, NR0B1, NR2F2, NR5A1, NR5A2, NRIP1, NTRK1, NUP107, PDGFRA, PKD1, PRKACG, PRPS1, PRPS1L1, PTPN11, PTPRN, QSOX2, RAB13, RAC1, RARA, RBMY1B, RBP4, REN,
RETN, RNF38, ROBO2, SALL1, SCX, SHH, SIX4, SLIT2, SLIT3, SMAD4, SMAD5, SOD1, SOX15, SOX8, SOX9, SRD5A1, SRD5A2, SRY, STRA6, TACR3, TBX3, TCF21, TEX19, TFAP2C, TGFB2,
TIFAB, TLR9, TNFAIP6, TSPY1, UTF1, VEGFA, WNT2B, WNT4, WNT5A, WNT7A, WT1, ZFP42, ZFPM2, ZNF830, ZP3

Exact source: GO:0007548
